Organism: Mus musculus
Source: CellMarker 2.0
Tissue: Lymph node
Condition: normal

Marker genes (1):
- Cnn1 (calponin 1): experiment (PMID 32580941)

Cell type: Pericyte, Lymph node
Cell Ontology: CL:0000669
Papers: Distinctive Subpopulations of Stromal Cells Are Present in Human Lymph Nodes Infiltrated with Melanoma. Cancer immunology research 2020 (PMID 32580941)
